# ALPHA 6 BETA 4 PATHWAY

Organism: Homo sapiens
Source: PTMsigDB
Category: NetPath pathway sites

Proteins with sites that go up (5):
- EIF4EBP1 (eukaryotic translation initiation factor 4E binding protein 1): S65 up
- ITGB4 (integrin subunit beta 4): S1360 up; S1364 up; Y1564 up
- MST1R (macrophage stimulating 1 receptor): S1394 up
- PTK2 (protein tyrosine kinase 2): Y925 up
- SRC (SRC proto-oncogene, non-receptor tyrosine kinase): Y419 up
